Organism: Saccharomyces cerevisiae S288C
Source: Saccharomyces Genome Database phenotype annotations

Genes whose perturbation gives this phenotype (1):
- SAM3 (bifunctional polyamine/amino acid permease SAM3): null, classical genetics PMID:17932050; reduction of function, classical genetics PMID:17932050

Phenotype: utilization of sulfur source: decreased (S-adenosyl-L-methionine)
Parent terms: is a utilization of sulfur source: decreased
